Organism: Homo sapiens
Source: Gene Ontology annotations
Aspect: biological process
Evidence codes: IBA biological aspect of ancestor; IEA electronic annotation; ISS sequence or structural similarity; TAS traceable author statement

Genes annotated directly (8):
- FYN (FYN proto-oncogene, Src family tyrosine kinase): involved in, TAS (part of response to amyloid-beta) PMID:25707991
- IGF1R (insulin like growth factor 1 receptor): involved in, ISS (part of insulin receptor signaling pathway; occurs in hippocampal neuron; part of cellular response to amyloid-beta) PMID:19406747
- INSR (insulin receptor): involved in, ISS (part of insulin receptor signaling pathway; occurs in hippocampal neuron; part of cellular response to amyloid-beta) PMID:19406747
- ITGA3 (integrin subunit alpha 3): acts upstream of or within, ISS; ISS (occurs in hippocampal neuron)
- MTMR2 (myotubularin related protein 2): involved in, ISS; IEA
- PICK1 (protein interacting with PRKCA 1): involved in, ISS; IBA
- PRNP (prion protein (Kanno blood group)): involved in, TAS (part of response to amyloid-beta) PMID:25707991
- TREM2 (triggering receptor expressed on myeloid cells 2): involved in, ISS (occurs in somatosensory cortex); IEA

GO term: dendritic spine maintenance
The organization process that preserves a dendritic spine in a stable functional or structural state. A dendritic spine is a specialized protrusion from a neuronal dendrite and is involved in synaptic transmission.
Identifier: GO:0097062
Parent terms: is a cellular component maintenance; is a dendritic spine organization
